Organism: Homo sapiens
Source: KEA3, mentha library
Content: binding partners from mentha

Interacting proteins (35):
ACTR1B, AGPAT3, APP, AURKA, AVIL, AXIN1, CCNF, CD93, CDC25A, CDH1, CHD1L, COIL, CTDSPL2, CWC27, DDX6, DUSP23, EGFR, GORAB, KLHL2, KSR1, LENG1, NEK7, NTRK1, P4HA2, PIN1,
PLEKHF2, POLA2, REST, SEC31A, SMURF1, SPTY2D1, TCEA2, TMEM17, UBR3, XPO1

Kinase: SCYL1 (SCY1 like pseudokinase 1)
